SCARB2
Homo sapiens, Harmonizome dataset Pathway Commons Protein-Protein Interactions

scavenger receptor class B, member 2. The protein encoded by this gene is a type III glycoprotein that is located primarily in limiting membranes of lysosomes and endosomes. Earlier studies in mice and rat suggested that this protein may participate in membrane transportation and the reorganization of endosomal/lysosomal compartment. The protein deficiency in mice was reported to impair cell membrane transport processes and cause pelvic junction obstruction, deafness, and peripheral neuropathy. Further studies in human showed that this protein is a ubiquitously expressed protein and that it is involved in the pathogenesis of HFMD (hand, foot, and mouth disease) caused by enterovirus-71 and possibly by coxsackievirus A16. Mutations in this gene caused an autosomal recessive progressive myoclonic epilepsy-4 (EPM4), also known as action myoclonus-renal failure syndrome (AMRF). Alternatively spliced transcript variants encoding different isoforms have been found for this gene.[provided by RefSeq, Feb 2011] (NCBI Entrez Gene Database, 950)

Link: http://www.ncbi.nlm.nih.gov/gene/950
Set type: interacting protein
Association: protein-protein associations from low-throughput or high-throughput protein-protein interaction data
Measurement: association by data aggregation

Genes (870):
A2M, ABCC4, ABI1, ABR, ACAP2, ACOT11, ACP2, ACSF2, ACTB, ACTN4, ADAM10, ADGRE5, ADGRL4, ADNP, ADRM1, AGK, AHNAK, AIDA, AKT1S1, ALPP, ANAPC7, ANKFY1, ANKRD11, ANXA1, ANXA11,
ANXA2, ANXA3, ANXA4, ANXA5, ANXA6, ANXA7, ANXA9, AP1G1, AP1M2, AP1S1, AP2A1, AP2A2, AP2B1, AP2M1, AP3B1, AP3D1, AP3M1, AP3S1, APMAP, APOD, APPL2, ARAF, ARAP1, ARAP3, ARCN1,
ARF1, ARF4, ARF6, ARFGEF1, ARFGEF2, ARFRP1, ARHGAP1, ARHGAP17, ARHGAP18, ARHGAP35, ARHGAP8, ARHGEF1, ARHGEF10L, ARHGEF2, ARHGEF26, ARL1, ARL15, ARL2, ARL5A, ARL6IP1, ARL8A, ARL8B, ASAH1, ASPSCR1, ATG3,
ATG5, ATG7, ATM, ATP1B3, ATP4A, ATP5F1A, ATP5F1B, ATP6AP1, ATP6V0A1, ATP6V0A2, ATP6V0C, ATP6V0D1, ATP6V1A, ATP6V1B1, ATP6V1B2, ATP6V1C1, ATP6V1C2, ATP6V1D, ATP6V1E1, ATP6V1G1, ATP6V1H, ATR, AZU1, BAIAP2, BANF1,
BAZ1A, BAZ1B, BCAP29, BCAP31, BCCIP, BET1, BIN1, BLOC1S1, BLOC1S2, BLOC1S4, BLOC1S5, BLOC1S6, BNIP1, BSG, BTD, BTN2A1, CAB39, CACYBP, CADPS2, CALM1, CALR, CANX, CAPN6, CASK, CAV1,
CCDC50, CCND1, CD109, CD276, CD36, CD40, CD44, CD47, CD59, CD63, CD9, CDC23, CDC42, CDC42BPB, CDC42BPG, CDC42SE2, CDC5L, CDIPT, CDK1, CDK11A, CDK4, CDK5, CENPV, CFL1, CHD3,
CHD4, CHEK1, CHMP1A, CHMP1B, CHMP2A, CHMP2B, CHMP3, CHMP4B, CHMP5, CHMP6, CHP1, CIB1, CISD2, CKAP5, CKMT1A, CLASP2, CLCN7, CLDND1, CLN5, CLPB, CLPTM1, CLTA, CLTC, CLU, CNN2,
CNPY3, COG3, COG4, COG5, COL5A1, COLGALT1, COMMD3, COPB1, COPB2, COPE, COPG1, COPZ1, CPLX1, CPNE1, CPNE3, CRTAP, CSK, CSNK1A1, CSNK1D, CSNK2A2, CTNNB1, CTNND1, CTSA, CTSD, CTSG,
CUX1, CYP11A1, CYP19A1, DCTN2, DCTN3, DDOST, DDX1, DGKK, DGKQ, DIAPH1, DIDO1, DLST, DNAJC13, DNAJC5, DNASE2, DNM1L, DNM2, DNMBP, DOCK1, DOCK5, DOCK6, DOP1B, DPP7, DSG1, DST,
DTNBP1, DUSP3, DYNC1H1, DYNC1I2, DYNC1LI1, DYNC1LI2, DYNLL1, DYNLRB1, ECE1, ECSIT, EGFR, EHD1, EHD4, EIF2B1, EIF2B2, EIF2B3, EIF2B4, EIF2B5, EIF2D, ELMO3, EMC1, EMP1, EMP3, EPB41L2, EPB41L5,
EPHA2, EPHB2, EPS8, EPS8L2, EPS8L3, ERBB3, ERBIN, ERGIC1, ERGIC2, ERGIC3, ERLIN1, ERLIN2, ERO1A, EXOC1, EXOC2, EXOC3, EXOC4, EXOC5, EXOC6, EXOC7, EXOC8, EXPH5, EYS, FAP, FBN1,
FERMT1, FGD3, FGD4, FIG4, FKBP10, FKBP9, FLII, FLNB, FLOT1, FNBP1L, FOLR1, FRMPD3, FTH1, GAA, GADD45GIP1, GALC, GAPDH, GAPVD1, GBA1, GBF1, GDI2, GGH, GIGYF2, GLB1, GLMP,
GLYR1, GM2A, GNA11, GNAI1, GNAI2, GNAI3, GNAQ, GNAS, GNB1, GNS, GOLGA7, GOLIM4, GOLPH3, GOLPH3L, GOLT1B, GOPC, GOSR1, GOSR2, GPRC5A, GRB2, GRIPAP1, GRTP1, GSK3B, GTPBP1, GUSB,
HAUS1, HAUS3, HAX1, HCFC1, HEXA, HGS, HGSNAT, HIP1, HIP1R, HLA-B, HLA-C, HOOK1, HOOK2, HSPA13, HSPA1B, HSPA5, HSPD1, HTT, HYOU1, ICAM2, IGF2R, IL13RA2, ILK, ILKAP, IPCEF1,
IQGAP1, IQGAP2, IQGAP3, IRF9, IST1, ITGA3, ITGA5, ITGAV, ITGB1, ITPK1, JAK1, KHDRBS1, KIF11, KIF1A, KIF20B, KIF2A, KIF4A, KIF5B, KIFC1, KLC1, KLC2, KLC4, KNTC1, L1CAM, LAMA5,
LAMC1, LAMP1, LAMP2, LAMTOR1, LAMTOR3, LANCL1, LEMD3, LGALS3BP, LGMN, LGR5, LIN7C, LMO7, LNPEP, LRBA, LRCH4, LRP10, LSG1, LYN, M6PR, MAD2L1, MAN2B1, MAOA, MAP1S, MAP2K2, MAP2K3,
MAP2K4, MAPK1, MAPK13, MAPK14, MAPK3, MAPK7, MAPK8, MAPK8IP3, MAPKAPK2, MAPKAPK3, MAPRE1, MARCKS, MARK2, MCM2, MITD1, MOB1B, MON2, MOSPD2, MPO, MPZL1, MPZL2, MTOR, MVB12A, MVP, MYH9,
MYO1B, MYO1D, MYO3B, MYO6, MYO7B, MYOF, NAAA, NAGLU, NAPA, NAPG, NCAPG, NCEH1, NCSTN, NEDD1, NEK6, NEK9, NEU1, NF1, NF2, NIBAN2, NKIRAS2, NOMO1, NONO, NPC1, NPTN,
NRAS, NRBP1, NRF1, NSF, NSMCE3, NUDC, NUP210, NUP50, OSBP, OSBPL10, OSBPL11, OSBPL3, OSBPL8, OXSR1, P3H1, P4HA1, P4HTM, PACC1, PACSIN2, PCTP, PCYOX1, PDCD4, PDCD6, PDCD6IP, PDS5A,
PDS5B, PDZD8, PGAM5, PHB1, PHB2, PHLDA2, PHLDA3, PICK1, PIGR, PIGS, PIGT, PIK3C2B, PIK3R1, PIK3R4, PIN1, PITPNA, PITPNB, PITPNM1, PKN2, PKP4, PLA2G15, PLA2G4A, PLA2G4B, PLBD1, PLCG1,
PLEC, PLEK2, PLEKHA1, PLEKHA2, PLEKHA5, PLEKHA7, PLEKHF2, PLEKHG3, PLEKHH1, PLIN3, PLOD1, PLOD2, PLOD3, PLPP2, PLS1, PLXNB2, PMF1, PODXL2, POFUT4, PPM1A, PPM1B, PPP1CA, PPP1CB, PPP1R7, PPP1R9B,
PPP2CA, PPP2R1B, PPP2R2A, PPP4R3A, PPP5C, PPT1, PRAF2, PRKAA1, PRKAB1, PRKAG1, PRKAR2A, PRKCD, PRKDC, PRNP, PRTN3, PSAP, PSEN1, PTK2, PTK2B, PTP4A1, PTPN1, PTPN6, PTPN9, PTPRJ, RAB10,
RAB11B, RAB13, RAB14, RAB17, RAB18, RAB19, RAB1A, RAB1B, RAB20, RAB21, RAB22A, RAB23, RAB25, RAB2A, RAB33B, RAB35, RAB3GAP1, RAB3GAP2, RAB43, RAB5A, RAB5B, RAB5C, RAB6A, RAB7A, RAB8A,
RAB9A, RABAC1, RABEP1, RABL2A, RABL3, RABL6, RAC1, RACGAP1, RACK1, RALA, RALB, RAN, RANBP1, RANBP17, RANGAP1, RAP1A, RAP1GDS1, RAP2B, RAPGEF4, RASL11A, RB1, RBX1, REPS1, RHEB, RHOA,
RHOF, RHOG, RHOT1, RHOT2, RIC8A, RIF1, RIMS1, RIN1, RINT1, RMND1, ROCK1, RPS6KA1, RPS6KA3, RPS6KA4, RPS6KA5, RRAS, RRAS2, RSF1, RSU1, RTN3, RUFY1, S100A11, SACM1L, SAR1A, SCAMP1,
SCAMP2, SCAMP3, SCAMP4, SCARB1, SCFD1, SCFD2, SCP2, SCYL1, SDF4, SEC22B, SEC23A, SEC31A, SEC61A1, SEC61B, SEC61G, SEL1L, SELENBP1, SEPTIN10, SEPTIN11, SEPTIN14, SEPTIN2, SEPTIN7, SEPTIN8, SEPTIN9, SERPINA1,
SERPINA3, SETD3, SFT2D2, SFT2D3, SGK3, SGSH, SH2D3A, SH3BP1, SH3GL2, SH3GLB1, SH3GLB2, SHB, SHD, SIAE, SIGMAR1, SKP1, SLC11A2, SLC12A2, SLC15A4, SLC25A33, SLC25A5, SLC25A6, SLC29A1, SLC30A9, SLC35F6,
SLC36A4, SLC3A2, SLC43A3, SLC46A1, SLC7A1, SLC9A7, SLCO3A1, SMAD2, SMAD4, SMC1A, SMC2, SMC3, SMC4, SNAP23, SNAP29, SNAPIN, SNF8, SNPH, SNTB2, SNX1, SNX12, SNX13, SNX14, SNX15, SNX17,
SNX2, SNX27, SNX3, SNX4, SNX5, SNX6, SNX7, SNX8, SNX9, SPC25, SPECC1L, SPPL2A, SPTBN1, SSR1, STAG1, STAM, STAMBPL1, STARD10, STARD5, STARD7, STAT1, STAT3, STAT5A, STAT5B, STAT6,
STEAP3, STK38, STK39, STOM, STOML2, STS, STT3A, STT3B, STX12, STX16, STX17, STX18, STX3, STX4, STX5, STX7, STX8, STXBP2, STXBP3, SUMF1, SUN2, SWAP70, SYK, SYNE2, SYNJ2BP,
SYPL1, TACSTD2, TAF15, TAGLN2, TAOK1, TAOK3, TAP1, TAP2, TBC1D1, TBC1D10B, TBC1D15, TBC1D17, TBC1D4, TBC1D9B, TEC, TELO2, TFRC, TGFBRAP1, THBS1, TJP1, TJP2, TLN1, TLN2, TM9SF1, TMED1,
TMED10, TMEM181, TMEM192, TMEM87A, TMOD3, TMX3, TNFAIP8, TNK1, TOM1, TP53BP2, TPBG, TPP1, TPX2, TRAPPC3, TRAPPC4, TRAPPC5, TREML2, TRIM24, TRIM28, TRRAP, TSC1, TSG101, TSPAN3, TSPEAR, TTC19,
TTI1, TUBB, TUBB4A, TUBGCP2, TXLNA, TXLNG, TXNDC15, UBC, UCHL3, UHRF1, ULK3, UNC93B1, URGCP, USE1, USH1C, USO1, USP8, USP9X, VAC14, VAMP3, VAMP7, VAMP8, VAPA, VAPB, VASP,
VAV2, VDAC1, VIPAS39, VPS11, VPS16, VPS18, VPS25, VPS26A, VPS28, VPS29, VPS33A, VPS33B, VPS35, VPS36, VPS37B, VPS37C, VPS39, VPS45, VPS4A, VPS4B, VPS51, VPS52, VRK1, VTA1, VTI1A,
VTI1B, WASF2, WASH2P, WASHC2A, WASHC4, WASHC5, WASL, WDFY1, WDFY3, WLS, XPO4, XPO7, XPOT, YIF1A, YKT6, ZFPL1, ZFYVE1, ZW10, ZWILCH, ZWINT
